Organism: Homo sapiens
Source: Harmonizome dataset HPO Gene-Disease Associations
Set type: phenotype
Association: gene-phenotype associations by mapping disease genes to disease phenotypes
Measurement: association by data aggregation

Genes (130):
ABCC8, ACAD9, ACADM, ACADSB, ACADVL, AGL, AKT2, ALDOB, ATP7A, AUH, BCKDHA, BCKDHB, BCS1L, CA5A, CAMKMT, CDKN1C, CISD2, CPT1A, CPT2, CRH, CYP21A2, DBH, DBT, DGUOK, DLD,
DOLK, EIF2AK3, ETFA, ETFB, ETFDH, FAH, FBP1, FOXRED1, G6PC1, GALT, GATA6, GCDH, GCK, GH1, GHR, GJA1, GK, GLI3, GLUD1, GPC3, GPC4, GYS2, H19, HADH, HADHA,
HADHB, HESX1, HMGCL, HMGCS2, HNF1A, HRAS, HSD17B10, INS, INSR, KCNJ11, KCNQ1OT1, KDM6A, LHX4, LMNA, LRPPRC, MC2R, MCCC1, MCCC2, MEN1, MLYCD, MPC1, MPI, MPV17, MRAP, MTO1,
NDUFA1, NDUFA11, NDUFAF1, NDUFAF2, NDUFAF3, NDUFAF4, NDUFAF5, NDUFB3, NDUFB9, NDUFS1, NDUFS2, NDUFS3, NDUFS4, NDUFS6, NDUFV1, NDUFV2, NFIX, NNT, NOTCH3, NR3C1, NSD1, NUBPL, OTC, PC, PCCA,
PCCB, PCK1, PCK2, PCSK1, PGM1, PHKA2, PIK3R1, PNPO, POMC, PPARG, PPM1B, PPP1R3A, PREPL, PRKAG2, PROP1, PTEN, PYGL, RFX6, SERAC1, SLC16A1, SLC22A5, SLC25A20, SLC37A4, SLC3A1, SUCLG1,
UQCRB, UQCRC2, WFS1, ZFP57, ZMPSTE24

Gene list: abnormality of blood glucose concentration
An abnormality of the concentration of glucose in the blood. (Human Phenotype Ontology, HP_0011015)
Link: http://compbio.charite.de/hpoweb/showterm?id=HP:0011015
